Organism: Xenopus laevis
Source: Gene Ontology annotations
Aspect: molecular function
Evidence codes: IEA electronic annotation

Genes annotated directly (1):
- cyp4f22.S (cytochrome P450 family 4 subfamily F member 22 S homeolog): enables, IEA

GO term: leukotriene-B4 20-monooxygenase activity
Catalysis of the reaction: leukotriene B4 + O2 + reduced [NADPH-hemoprotein reductase] = 20-hydroxy-leukotriene B4 + H+ + H2O + oxidized [NADPH-hemoprotein reductase].
Identifier: GO:0050051
Parent terms: is a oxidoreductase activity, acting on paired donors, with incorporation or reduction of molecular oxygen, reduced flavin or flavoprotein as one donor, and incorporation of one atom of oxygen
